Organism: Candida dubliniensis CD36
Source: Gene Ontology annotations
Aspect: cellular component
Evidence codes: IEA electronic annotation

Genes annotated directly: located in, IEA (16):
POL1, SMX4, MEC3, RFA1, MCM2, MEC1, POL3, CAS1, DDC1, DNA2, CD36_65610, PIF1, TBF1, YKU80, MRE11, POL2

Further genes annotated to more specific terms (1):
TEN1

GO term: chromosome, telomeric repeat region
A complex of DNA and protein that seals the end of a chromosome. The telomeric repeat DNA consists of simple tandemly repeated sequences specific for each species. Typically one strand is G-rich and the other C-rich. The G-rich strand forms a 3'-terminal overhang, the length of which varies with species. The single strand overhang is bound by a variety of proteins, including telomere capping proteins that bind to the single-stranded DNA and seal the telomeric loop.
Identifier: GO:0140445
Parent terms: is a chromosome, telomeric region
Child terms with annotated genes: telomere cap complex (1)
